Organism: Caenorhabditis elegans
Source: WormBase anatomy annotations

Genes expressed here (39):
- tbx-2 (T-box protein 2): WBPaper00027631; WBPaper00028546 | enriched, WBPaper00061340
- lev-11 (Levamisole resistant protein 11;Tropomyosin;Tropomyosin isoforms a/b/d/f;Tropomyosin isoforms c/e): WBPaper00004944
- rga-3 (Rho-GAP domain-containing protein): WBPaper00005281
- cbs-1 (Cystathionine beta-synthase cbs-1): WBPaper00040626
- nas-15 (Zinc metalloproteinase nas-15): WBPaper00035910
- inx-11 (Innexin;Innexin-11): WBPaper00034741 | enriched, WBPaper00061340
- gly-11 (Putative polypeptide N-acetylgalactosaminyltransferase 11): WBPaper00044287
- F54C9.7 (uncharacterized protein): WBPaper00005281
- ilys-2 (Invertebrate-type lysozyme 2): WBPaper00049981
- aff-1 (Cell fusion protein aff-1): WBPaper00029363
- eat-20 (Abnormal pharyngeal pumping eat-20): WBPaper00003907
- ace-3 (Carboxylic ester hydrolase): WBPaper00006040; WBPaper00027717
- nhr-1 (Nuclear hormone receptor family member nhr-1;Nuclear receptor domain-containing protein): WBPaper00066710
- sap-49 (Splicing factor 3B subunit 4): WBPaper00003326
- daf-12 (Nuclear hormone receptor HR3;Nuclear hormone receptor family member daf-12): WBPaper00004422
- pnc-1 (nicotinamidase): WBPaper00045161 | enriched, WBPaper00065841
- ceh-22 (Homeobox domain-containing protein;Homeobox protein ceh-22): WBPaper00002011; WBPaper00005167; WBPaper00006411 | enriched, WBPaper00061340; WBPaper00065841
- ace-4 (Carboxylic ester hydrolase): WBPaper00027717
- nas-3 (Zinc metalloproteinase nas-3): WBPaper00035910
- hmgr-1 (3-hydroxy-3-methylglutaryl coenzyme A reductase): WBPaper00045369
- let-60 (Ras protein let-60): WBPaper00003049
- chs-2 (Chitin synthase chs-2;chitin synthase): WBPaper00004881 | enriched, WBPaper00061340
- myo-2 (Myosin-2): WBPaper00002011 | enriched, WBPaper00065841
- C32F10.8 (alanine transaminase): WBPaper00061589
- F01F1.2 (COX assembly mitochondrial protein): WBPaper00005281
- lam-3 (Laminin subunit alpha lam-3): WBPaper00006014 | enriched, WBPaper00061340; WBPaper00065841
- gpa-16 (Guanine nucleotide-binding protein alpha-16 subunit): WBPaper00061589
- sup-37 (C2H2-type domain-containing protein): WBPaper00041001 | enriched, WBPaper00061340
- anmt-2 (Nicotinamide N-methyltransferase): WBPaper00005281 | enriched, WBPaper00065841
- eat-5 (Innexin eat-5): WBPaper00034741 | enriched, WBPaper00061340
- sulp-3 (Sulfate permease family protein 3): WBPaper00025075
- myrf-1 (Myelin regulatory factor homolog 1, N-terminal): WBPaper00040293
- dyn-1 (Dynamin): WBPaper00002892
- egl-19 (Voltage-dependent L-type calcium channel subunit alpha): WBPaper00002912
- inx-3 (Innexin-3): WBPaper00034741 | enriched, WBPaper00065841
- pud-3 (Up-regulated in Daf-2 domain-containing protein): WBPaper00042533
- ilys-1 (lysozyme): WBPaper00049981
- pezo-1 (Piezo-type mechanosensitive ion channel component 1): WBPaper00062438
- inx-6 (Innexin-6): WBPaper00034741 | enriched, WBPaper00061340; WBPaper00065841

Genes expressed here: WBPaper00034741 (5):
inx-10, inx-2, inx-7, inx-8, inx-9

Genes expressed here: enriched, WBPaper00061340 (240):
gadr-3, B0554.1, T02E9.5, zeel-1, ctg-2, C27F2.9, nhr-194, Y61A9LA.7, H14A12.3, gon-1, W05B2.2, T14G8.3, M199.7, C39B5.2, Y54H5A.2, C35A11.2, nhr-206, F32D8.5, nssp-25, nhr-207, miga-1, chtl-1, frm-2, tba-2, gpa-15,
nhr-21, ZK813.6, ZK742.4, chtb-1, T16G12.8, tbx-7, dyci-1, ZK829.9, nmgp-1, srt-45, dhs-25, W04H10.2, T09B4.3, fkh-6, nspb-8, pqn-73, cest-35.1, crp-1, ugt-11, Y65A5A.1, tir-1, Y46G5A.8, dnj-27, F40E10.5, cgt-1,
R09E10.5, gpa-4, Y43F8B.3, mig-13, twk-12, T12G3.4, vacl-14, F57B1.6, spl-2, vav-1, rhi-1, srh-42, him-3, zmp-2, F17A9.4, Y37D8A.16, H06I04.6, cyn-17, cld-9, cest-17, F32B5.7, K10D11.7, fat-5, C23H3.2, bath-10,
gst-7, igcm-1, lron-1, ZK899.2, gpa-9, T24F1.7, R09D1.12, spi-1, W06F12.2, K01C8.2, F09E10.6, igcm-3, chts-1, sel-10, D1054.9, chtb-2, F52F10.2, D2005.6, clec-259, best-18, col-176, K11G12.6, clec-258, pugs-6, fox-1,
C47D12.4, nhr-209, pqn-13, C32D5.7, C35E7.5, F54E2.2, cdh-5, nhr-133, nspb-7, ztf-16, mct-5, egg-3, H27A22.1, apr-1, C04F12.7, T21D12.7, gldi-7, fbxc-25, F36H9.7, Y113G7B.11, VB0395L.1, str-173, C06B8.7, K07A1.10, F49E10.2,
pitr-3, tig-2, tag-272, F56A8.9, K10D3.4, rabr-1, ttm-5, plpr-1, K02E10.6, kin-33, ncx-2, crld-1, ceh-53, C01A2.1, src-2, D1053.4, itm-2, T23G5.2, lin-12, C13F10.6, fbxa-224, K03B8.6, C09D4.1, feh-1, slc-17.8,
bltp-3B, R02F11.1, lhfp-4, F31E3.12, C08G9.2, klf-2, ZK512.1, nspb-9, asd-2, F28F5.6, srz-83, F58D5.2, W04E12.9, nep-21, eat-2, pitr-6, ugt-24, F14B4.1, nep-12, T07C4.3, dpy-31, elf-1, die-1, pax-1, atz-1,
F30H5.3, mrpl-24, nhr-56, R12C12.5, C47B2.2, acr-11, enpl-1, ttr-52, Y18H1A.11, F56D2.3, Y49F6C.8, Y66D12A.24, R01E6.2, C05G5.5, gtnt-50, twk-11, F26F12.4, C32B5.18, F21E9.2, Y59C2A.2, ZK262.2, fbxc-34, EEED8.2, eps-8, F28F5.4,
C14B1.2, D1022.4, F01F1.15, M6.11, Y67D8C.9, hsp-3, abu-14, C07C7.1, kpc-1, mrps-26, pha-2, pdi-1, zig-4, pash-1, T06A4.1, gst-3, ina-1, ceh-27, pes-4, ret-1, cutl-28, C34B2.11, hyl-1, Y17G9A.4, nep-16,
T06C12.12, hrpa-2, pdi-6, K04G2.12, R05D7.3, ZK1290.10, sec-61.A, B0511.2, cka-2, Y46G5A.7, T03F1.6, bath-15, lev-10, F07H5.13, glit-1

Genes expressed here: enriched, WBPaper00061340; WBPaper00065841 (52):
C05A9.2, mxt-1, ZK328.6, F43D2.6, pha-4, W02F12.2, W10C8.4, ugt-57, C54E4.4, dao-6, K10H10.12, ZK622.4, F59B10.3, C45B11.6, Y70C5C.1, F54D5.15, F28B4.4, tni-4, F53B3.3, F26F2.8, spin-2, C38C3.4, W03F8.6, tnc-2, sptl-2,
M110.10, F55G1.1, F56C9.8, ZK809.8, C14B9.2, F13C5.5, let-522, F26E4.7, K11H12.5, F11E6.8, ergi-1, nex-2, tsp-16, ugt-61, clik-3, elo-6, ZK836.3, Y87G2A.19, F09B12.7, ncam-1, cdh-9, oig-3, C04A2.15, tnt-4, lgc-11,
T25G12.11, C53B7.3

Genes expressed here: enriched, WBPaper00065841 (259):
C01B10.3 F09F9.1 fipr-2 F18G5.6 ttr-33 nhr-117 fipr-8 B0228.9 W03G9.10 hpo-26 irld-8 uda-1 kin-36 unc-120 T05H4.15 R10D12.7 Y7A5A.22 spi-2 C27A2.12 C09F12.2 lbp-5 fipr-10 C47E8.9 strm-1 F22H10.2
marg-1 C18E9.9 ncx-10 T03F1.11 vamp-8 srlf-19 W02A2.9 tsp-3 ZC116.1 madf-5 C02B8.12 unc-52 tnt-3 enpp-1 srlf-35 lido-17 unc-96 C01G10.4 dhs-20 F23H12.3 adss-1 ttr-28 glb-33 C05C12.4 pgp-14
nhr-213 kin-9 F47G9.4 Y54G2A.48 C44C10.9 srh-77 hsp-12.2 ZK384.7 npr-41 let-805 pqn-74 adh-1 ZC455.1 gst-44 R08F11.4 pqn-36 cal-3 W09C2.7 eyg-1 eya-1 dlc-5 idpp-14 pho-4 W03F9.4 cyp-13A5
F22F4.9 C51E3.9 ttr-29 W06H8.2 C50B8.6 C01G10.17 Y73B6A.3 cest-12 K07A12.8 ttr-27 F14H12.3 Y116A8B.4 pqn-89 Y45F10D.2 F58E6.11 cest-28 F13H10.5 pqn-94 R02C2.7 best-15 C45G9.6 fipr-3 T19E7.6 C51E3.10 W03G1.5
ent-4 cex-2 ttr-21 C02G6.3 Y38H6C.23 idpp-16 clik-2 F48F5.6 lem-3 F09C6.3 ncx-8 pgp-13 nhr-260 nhr-112 tmd-2 clh-3 Y55D5A.4 unc-22 cyp-13A2 Y51H7BR.4 fbxa-44 pqn-35 C01G10.15 hex-5 npr-22
nhr-7 Y7A5A.11 ant-1.2 F13D11.3 F55D12.5 linc-46 idpp-11 dex-1 F41C3.8 cdd-1 C30G12.1 F10G8.8 nspb-12 W10C8.6 ugt-2 F35G2.1 B0218.5 T28B8.3 cdc-50.B T10C6.15 elt-4 F57F5.3 abf-6 bus-19 tat-2
dpyd-1 ifas-2 dhs-2 myo-6 B0393.9 F09C6.13 Y9D1A.2 atln-2 R09F10.8 F54D1.6 ZK863.8 fipr-1 hsp-16.20 idpc-2 Y41C4A.11 myo-1 F59B1.10 F49B2.6 F38H4.3 ttc-36 W10C8.5 ncx-9 cyp-34A5 lat-2 bcmo-2
gst-20 W04B5.3 asns-1 Y50E8A.5 ZC449.5 piit-1 idpp-10 ztf-2 gtr-1 aqp-1 ketn-1 hsp-17 gpa-1 cpg-18 idpp-15 ZK792.4 tsp-15 gpx-5 set-18 W01D2.6 T20B5.2 fbxa-71 gst-27 F55A4.7 cal-1
lin-3 cpn-4 F40G12.2 F41E6.15 C06C3.7 M03D4.4 cgt-3 lact-7 C34E11.2 idpp-1 lec-7 osta-3 abf-5 nhr-231 F53A9.7 Y73F4A.2 T18D3.5 faah-1 F32A5.4 Y65B4BR.1 C07E3.3 clec-89 cyp-33C8 W09G12.7 ikb-1
lim-8 ttr-23 crim-1 F40F9.10 F16F9.1 pqn-31 F36F2.1 srr-3 F53A9.9 ZC116.5 rtkn-1 sms-5 ZC334.7 srlf-3 F41H10.5 nhl-1 myo-5 stdh-4 C37C3.12 F46C5.2 D1053.3 ifb-1 htrl-1 sel-15 nhr-54
dmd-8 Y57G11B.2 srlf-12 ifa-1 K06A9.2 nas-25 axl-1 pudl-1 ifc-2

Structure: pm3
third pharyngeal muscle cell layer
Identifier: WBbt:0003740
Parent terms: is a pharyngeal muscle cell; is a syncytium; part of procorpus
